CMKLR1 (Homo sapiens): relations recorded in MSigDB transcription factor motif sets

CMKLR1 has its expression controlled by ETS2; OR5I1; REPIN1; SP1; TFAP4; ZBTB18; ZEB1.